Organism: Homo sapiens
Source: Harmonizome dataset Pathway Commons Protein-Protein Interactions
Set type: interacting protein
Association: protein-protein associations from low-throughput or high-throughput protein-protein interaction data
Measurement: association by data aggregation

Genes (1547):
A2M, AAK1, AAMP, AARS1, ABCE1, ABCF1, ABCF3, ACACA, ACADM, ACAT1, ACLY, ACO2, ACOT13, ACOX1, ACP1, ACSM3, ACTA2, ACTB, ACTBL2, ACTC1, ACTL6A, ACTN1, ACTN4, ACTR1A, ACTR2,
ACTR3, ADAMTSL4, ADNP, AFDN, AFG2A, AGL, AGO1, AGO2, AHCY, AHCYL1, AHNAK, AHSA1, AIFM1, AIMP2, AK2, AKAP8, AKR1C1, AKR7A2, ALB, ALDH18A1, ALDH1B1, ALDH2, ALDH3A2, ALDH9A1, ALDOA,
ALDOC, ALYREF, AMPD1, AMT, ANAPC1, ANAPC2, ANAPC7, ANK2, ANKFY1, ANKHD1, ANKRD17, ANLN, ANP32B, ANXA1, ANXA11, ANXA2, ANXA4, ANXA7, AP1B1, AP2A1, AP2A2, AP2B1, AP2M1, AP2S1, APOBEC3B,
APOBEC3C, APOE, APP, APRT, ARCN1, ARF1, ARF5, ARF6, ARFIP1, ARG1, ARGLU1, ARHGEF1, ARHGEF2, ARID1A, ARL2, ARPC3, ARPC4, ATAD3A, ATG16L1, ATG3, ATG4B, ATG7, ATP1A2, ATP5F1A, ATP5F1B,
ATP5F1C, ATP5ME, ATP5MG, ATP5PO, ATP6V1B2, ATP6V1G2, ATXN2L, AURKB, AZGP1, BAG2, BAG3, BAG4, BAG6, BAZ1A, BCAS2, BCKDHA, BCL2L2-PABPN1, BCLAF1, BID, BLVRB, BMP2K, BOLA2, BRD2, BRD4, BRD7,
BRD8, BRIX1, BROX, BTAF1, BUB1, BUB1B, BUB3, BYSL, BZW1, BZW2, C10orf90, C18orf32, C1QBP, C8orf33, CACYBP, CAD, CALML5, CALR, CAND1, CANX, CAP1, CAPG, CAPN1, CAPNS1, CAPRIN1,
CAPZA1, CAPZB, CARD10, CARM1, CAT, CBL, CBR3, CBS, CBX3, CCAR1, CCNB1, CCT2, CCT3, CCT4, CCT5, CCT6A, CCT7, CCT8, CD2AP, CDC16, CDC20, CDC23, CDC27, CDC5L, CDC73,
CDK1, CDK4, CDK9, CDKN2AIP, CDSN, CELF2, CENPE, CFL1, CHCHD3, CHD1L, CHD4, CHD8, CHEK1, CHERP, CHMP2A, CHMP4B, CHTOP, CIRBP, CKAP4, CKAP5, CKB, CLASP1, CLIC1, CLIC2, CLIC5,
CLINT1, CLNS1A, CLPX, CLTA, CLTB, CLTC, CLTCL1, CNBP, CNN2, CNN3, CNOT1, CNOT10, CNOT12, CNOT3, COA6, COASY, COG3, COMT, COPA, COPB1, COPB2, COPE, COPG1, COPG2, COPS5,
CORO1B, CORO1C, COXFA4, CPAP, CPLX1, CPNE1, CPSF1, CPSF2, CPSF3, CPSF6, CPSF7, CRKL, CRMP1, CSDE1, CSE1L, CSNK1A1, CSNK2A1, CSNK2B, CSTA, CSTB, CSTF3, CTNNA1, CTNND1, CTPS1, CTSA,
CTSD, CTSH, CUL1, CUL3, CUL9, CWC15, CYB5R4, CYCS, CYP2C8, CYP4Z2P, DAB2, DAP3, DARS1, DARS2, DAZAP1, DBN1, DCD, DCTN2, DDB1, DDOST, DDX1, DDX17, DDX18, DDX19A, DDX19B,
DDX21, DDX24, DDX27, DDX39A, DDX39B, DDX3X, DDX3Y, DDX4, DDX41, DDX42, DDX47, DDX5, DDX6, DECR1, DEPDC7, DGAT2L7P, DHX15, DHX16, DHX30, DHX36, DHX57, DHX9, DIAPH1, DIDO1, DIMT1,
DKC1, DLAT, DLD, DLST, DMAP1, DNAAF4, DNAJA1, DNAJA2, DNAJA3, DNAJB1, DNAJB11, DNAJB12, DNAJB6, DNAJC10, DNAJC7, DNAJC9, DNM1L, DNM2, DNMT1, DOCK5, DOCK8, DOK1, DOK7, DPF2, DRG1,
DSC2, DSG1, DSG4, DSP, DTNA, DTYMK, DUT, DYNC1H1, DYNC1LI1, DYNC1LI2, EBNA1BP2, ECH1, ECPAS, ECT2, EDC4, EEF1A1, EEF1A1P5, EEF1A2, EEF1B2, EEF1D, EEF1G, EEF2, EFTUD2, EHD1, EHD4,
EHMT1, EIF2AK2, EIF2B4, EIF2D, EIF2S1, EIF2S3, EIF3A, EIF3B, EIF3C, EIF3D, EIF3E, EIF3F, EIF3G, EIF3I, EIF3K, EIF3L, EIF4A1, EIF4A2, EIF4A3, EIF4E, EIF4G1, EIF4G2, EIF4H, EIF5, EIF5A,
EIF5A2, EIF5B, EIF6, ELAVL1, ELF2, ELP1, EMD, EMG1, ENAH, ENO1, ENO2, EPB41, EPB41L3, EPDR1, EPN1, EPPK1, EPRS1, EPS15, EPS15L1, EPS8L2, ERAL1, ERCC1, ERCC6L, ERLIN1, ERLIN2,
ESD, ESYT1, ESYT2, ETF1, ETV6, EWSR1, EXOC2, EXOC4, EXOC5, EXOC7, EXOSC1, EXOSC10, EXOSC2, EXOSC3, EXOSC4, EXOSC9, EZR, F7, FAF1, FAM91A1, FANCD2, FANCI, FARSB, FASN, FAU,
FBL, FBXO7, FDFT1, FEN1, FERMT1, FERMT3, FHOD1, FKBP4, FLCN, FLG, FLG2, FLNA, FLNB, FLNC, FLOT1, FLOT2, FLYWCH2, FN1, FNIP1, FOXK1, FOXK2, FSCN1, FTO, FTSJ3, FUBP1,
FUBP3, FUS, FYCO1, G3BP1, G3BP2, G6PD, GABARAP, GABARAPL1, GABARAPL2, GABRB1, GALE, GALK1, GANAB, GAPDH, GAR1, GARS1, GART, GATAD2A, GCN1, GDI2, GEMIN4, GEMIN6, GFAP, GGH, GLA,
GLO1, GLRX3, GLUD1, GM2A, GMPPA, GMPR2, GMPS, GNAI3, GNAS, GNB1L, GNB3, GNL3, GOLGA4, GOLGA7, GOLGB1, GP1BB, GPC4, GPC6, GPI, GPS2, GRB2, GRSF1, GRWD1, GSDME, GSN,
GSTK1, GSTO1, GSTP1, GTF2B, GTF2I, GTF3C2, GTF3C3, GTF3C5, GTPBP1, GTPBP4, GUCY2F, GULP1, GYG1, GYS1, H1-0, H1-10, H1-2, H1-3, H1-4, H1-5, H2AC1, H2AC4, H2AZ2, H2BC11, H2BC12L,
H2BC13, H2BC21, H3-4, H4C6, HACD3, HADHA, HADHB, HAT1, HAUS7, HAX1, HBA2, HBD, HBE1, HBG1, HBG2, HBS1L, HBZ, HDAC1, HDAC2, HDLBP, HEATR1, HELLS, HERC2, HIC2, HIP1,
HIP1R, HIRA, HK2, HLA-B, HLTF, HMGA1, HMGB1, HMGB2, HNRNPA0, HNRNPA1, HNRNPA2B1, HNRNPA3, HNRNPAB, HNRNPC, HNRNPCL1, HNRNPD, HNRNPDL, HNRNPF, HNRNPH1, HNRNPH2, HNRNPH3, HNRNPK, HNRNPL, HNRNPM, HNRNPR,
HNRNPU, HNRNPUL1, HP1BP3, HPRT1, HSD17B10, HSD17B4, HSDL2, HSP90AA1, HSP90AA2P, HSP90AB1, HSP90AB2P, HSP90B1, HSPA12A, HSPA1B, HSPA1L, HSPA2, HSPA4, HSPA4L, HSPA5, HSPA6, HSPA7, HSPA8, HSPA9, HSPB1, HSPBP1,
HSPD1, HSPE1, HSPG2, HSPH1, HUWE1, HYOU1, IARS1, IDI1, IGF2BP1, IGF2BP2, IGF2BP3, IGF2R, IGHG1, IGHG2, IGHM, IGKV1-5, ILF2, ILF3, ILK, IMMT, IMPDH2, INPPL1, INTS1, INTS3, INTS6,
INTS8, IPO4, IPO5, IPO7, IPO9, IQGAP1, IQSEC1, IRGQ, IST1, ITGA4, ITGA5, ITGAV, ITGB1, ITPK1, ITSN2, JUP, KANK2, KANSL1, KARS1, KBTBD6, KCNH2, KDM1A, KEAP1, KHDRBS1, KHSRP,
KIDINS220, KIF11, KIF21A, KIF2C, KIF4A, KIF5B, KLHL12, KNL1, KPNA2, KPNB1, KRT1, KRT10, KRT13, KRT14, KRT16, KRT17, KRT18, KRT19, KRT2, KRT24, KRT3, KRT31, KRT33B, KRT35, KRT4,
KRT5, KRT6A, KRT6B, KRT6C, KRT71, KRT75, KRT76, KRT77, KRT78, KRT8, KRT80, KRT82, KRT85, KRT9, KYAT3, LANCL1, LARP1, LARS1, LAS1L, LASP1, LCP1, LDHA, LDHB, LENG9, LETM2,
LGALS1, LGALS3BP, LGALS7B, LGMN, LIMS1, LIN7A, LLGL1, LMNA, LMNB1, LMO7, LONP1, LRBA, LRPPRC, LRRC1, LRRC15, LRRC40, LRRC47, LRRC59, LRWD1, LSM12, LSM2, LSM3, LUC7L2, LYAR, LYPLA1,
LYPLA2, MACC1, MACF1, MACROD1, MACROH2A1, MAD1L1, MAGEE2, MAN1B1, MAP1A, MAP1B, MAP1LC3B, MAP1S, MAP2K4, MAP2K7, MAP4, MAP7, MAPK1, MAPRE1, MARK2, MARS1, MATR3, MBNL1, MCCC2, MCM2, MCM3,
MCM4, MCM5, MCM6, MCM7, MDH2, MDN1, MED12, MED12L, MED15, MED16, MED4, MELK, MEMO1, MIF, MMP2, MOV10, MPP1, MPP2, MRE11, MRPL13, MRPL19, MRPL43, MRPS23, MRPS28, MRPS34,
MRPS6, MRTO4, MSH2, MSH6, MSN, MTA2, MTA3, MTHFD1, MTPN, MTREX, MVP, MYBBP1A, MYH10, MYH9, MYL12A, MYL12B, MYL4, MYL6, MYO15B, MYO18A, NAA15, NAA38, NACA, NACC1, NAP1L1,
NAP1L4, NAPA, NAPG, NARS1, NAT10, NBN, NBR1, NCAPD2, NCAPH, NCBP1, NCOA7, NCOR1, NDC80, NDUFA2, NDUFA5, NDUFA9, NDUFS1, NDUFS3, NDUFV2, NECAP2, NEDD4, NEK9, NELFB, NF1, NFKB1,
NFKB2, NHP2, NIBAN2, NIF3L1, NIP7, NIPBL, NIPSNAP1, NIPSNAP2, NKRF, NME1, NOC3L, NOM1, NONO, NOP2, NOP56, NOP58, NOTCH2, NPM1, NQO1, NRF1, NRG1, NSF, NSMAF, NSUN2, NSUN5,
NTPCR, NUCLEOLIN, NUDC, NUDT1, NUDT16L1, NUDT21, NUF2, NUP107, NUP155, NUP188, NUP205, NUP210, NUP214, NUP88, NUP93, NXF1, OCIAD2, OLA1, ORC2, ORC3, OTUD6B, OXSR1, P4HB, PA2G4, PABPC1,
PABPC4, PABPN1, PACS1, PAFAH1B2, PAFAH1B3, PAICS, PAIP2, PAK4, PARP1, PARVA, PARVB, PBDC1, PCBD1, PCBP1, PCBP2, PCM1, PCMT1, PCNA, PCNT, PDAP1, PDCD10, PDCD5, PDCD6, PDCD6IP, PDHA1,
PDHB, PDIA3, PDIA6, PDLIM5, PDLIM7, PDXK, PEBP1, PEF1, PELO, PELP1, PES1, PFDN2, PFKL, PFKM, PFKP, PFN1, PFN2, PGAM2, PGAM5, PGK1, PHB1, PHB2, PHF5A, PHGDH, PI4KA,
PICALM, PIK3R2, PIN1, PIP, PKM, PKN2, PKP1, PLEC, PLK1, PLOD1, PLOD3, PLRG1, PLS3, PMVK, PNN, PNP, POF1B, POFUT2, POLD1, POLR1A, POLR1C, POLR2A, POLR2B, POLR2C, POLR2E,
POLR3D, POLR3E, PPA1, PPFIA1, PPIA, PPID, PPIH, PPIL1, PPIL3, PPM1D, PPP1CA, PPP1CB, PPP1CC, PPP2CA, PPP2R1A, PPP2R2B, PPP3CB, PPT1, PRCC, PRDX1, PRDX2, PRDX3, PRDX4, PRDX6, PRH2,
PRKAA1, PRKAG1, PRKCB, PRKCI, PRKCZ, PRKDC, PRMT1, PRMT5, PRP4K, PRPF19, PRPF3, PRPF38B, PRPF39, PRPF4, PRPF6, PRPF8, PRPH, PRPS2, PRRC2C, PSIP1, PSMA1, PSMA2, PSMA4, PSMA5, PSMA6,
PSMA7, PSMB1, PSMB2, PSMB3, PSMB5, PSMC1, PSMC2, PSMC3, PSMC4, PSMC5, PSMC6, PSMD1, PSMD11, PSMD12, PSMD13, PSMD2, PSMD3, PSMD9, PSME3, PSMG1, PSMG2, PSPC1, PSTPIP2, PTBP1, PTBP2,
PTBP3, PTGES3, PTPN11, PTPN23, PUF60, PUM1, PURA, PWP1, PYCR1, PYGL, QARS, QKI, QPCT, RAB10, RAB11B, RAB11FIP5, RAB15, RAB1A, RAB33B, RAB35, RAB39A, RAB3GAP2, RAB5C, RAB7A, RAC1,
RAC2, RACGAP1, RACK1, RAD18, RAD50, RAE1, RALY, RAN, RANBP1, RANBP2, RANBP6, RANGAP1, RAP1B, RAP2B, RARS1, RASSF5, RAVER1, RBBP4, RBBP5, RBBP6, RBBP7, RBM12, RBM14, RBM17, RBM28,
RBM3, RBM34, RBM39, RBM4, RBM45, RBM4B, RBM7, RBMX, RBMXL2, RCBTB1, RCC1, RCC2, RCN2, RCOR1, RDX, RFC1, RFC2, RFC3, RFC4, RFC5, RFX1, RFX5, RIF1, RNF130, RNF17,
RNF32-DT, RNH1, RNMT, RO60, ROCK2, RPA1, RPA2, RPF2, RPL10, RPL10A, RPL10L, RPL11, RPL12, RPL13, RPL13A, RPL14, RPL15, RPL17, RPL18, RPL18A, RPL19, RPL21, RPL22, RPL23, RPL23A,
RPL24, RPL26, RPL26L1, RPL27, RPL27A, RPL28, RPL29, RPL3, RPL30, RPL31, RPL32, RPL34, RPL35, RPL35A, RPL36, RPL37A, RPL38, RPL4, RPL5, RPL6, RPL7, RPL7A, RPL7L1, RPL8, RPLP0,
RPLP1, RPLP2, RPN1, RPS10, RPS11, RPS13, RPS14, RPS15, RPS15A, RPS16, RPS17, RPS18, RPS19, RPS2, RPS20, RPS21, RPS23, RPS24, RPS25, RPS26, RPS27, RPS28, RPS3, RPS3A, RPS4X,
RPS5, RPS6, RPS6KA4, RPS6KB2, RPS7, RPS8, RPS9, RPSA, RPTN, RRP1, RRS1, RSL1D1, RSU1, RTCB, RTRAF, RUVBL1, RUVBL2, RXRB, S100A11, S100A16, S100A7, S100A8, S100A9, S1PR5, SACS,
SAFB, SAFB2, SAMHD1, SAR1A, SAR1B, SARNP, SARS1, SART1, SART3, SBNO1, SCAF8, SCAP, SCRIB, SCYL2, SDCBP, SDHA, SDHB, SEC13, SEC22B, SEC23A, SEC23B, SEC24A, SEC24B, SEC24D, SEC31A,
SEC61B, SEH1L, SENP3, SEPTIN2, SEPTIN7, SEPTIN9, SERBP1, SERPINA12, SERPINB13, SERPINB2, SERPINB3, SERPINB4, SERPINH1, SET, SETX, SF1, SF3A1, SF3A2, SF3A3, SF3B1, SF3B2, SF3B3, SF3B4, SFI1, SFN,
SFPQ, SHC1, SHMT1, SHROOM3, SIN3A, SIPA1, SIRT7, SLC16A1, SLC25A1, SLC25A13, SLC25A3, SLC25A5, SLC25A6, SLC2A1, SLC3A2, SLIRP, SLK, SMAP2, SMARCA4, SMARCA5, SMARCAD1, SMARCB1, SMARCC1, SMARCC2, SMARCD1,
SMARCE1, SMC1A, SMC2, SMC3, SMC4, SMCHD1, SMN2, SNAP23, SNAPC4, SND1, SNRNP200, SNRNP27, SNRNP40, SNRNP70, SNRPA, SNRPA1, SNRPB, SNRPC, SNRPD1, SNRPD2, SNRPD3, SNRPE, SNRPF, SNRPG, SNU13,
SNW1, SNX12, SNX2, SNX3, SPAG17, SPATA7, SPEN, SPP1, SPTAN1, SPTBN1, SQSTM1, SREK1, SRI, SRM, SRP14, SRP54, SRP68, SRP72, SRP9, SRRM1, SRRM2, SRRT, SRSF1, SRSF10, SRSF11,
SRSF2, SRSF3, SRSF4, SRSF5, SRSF6, SRSF7, SRSF9, SSB, SSBP1, SSR4, SSRP1, SSUH2, ST13, STAB1, STAG2, STAT3, STAT5B, STBD1, STIP1, STK24, STK3, STK4, STMN1, STOM, STON2,
STRAP, STRBP, STUB1, STX4, STXBP3, SUB1, SUGT1, SUMO1, SUMO2, SUPT16H, SUPT5H, SYK, SYMPK, SYNCRIP, TAF15, TAF5L, TAGLN2, TANC2, TARDBP, TARS1, TBC1D15, TBC1D2B, TBL1XR1, TCERG1, TCP1,
TEFM, TENM3, TEX10, TF, TFAM, TFG, TFRC, TGM1, TGM2, TGM3, THAP1, THOC6, THRAP3, TIA1, TIAL1, TIMM50, TK1, TKT, TLN1, TLN2, TMC1, TMED10, TMED2, TMEM160, TMOD3,
TMPO, TNFAIP2, TNPO1, TNRC6B, TOMM34, TOP1, TOP2A, TP63, TPI1, TPM3, TPR, TPX2, TRA2A, TRAP1, TRIM21, TRIM28, TRIM45, TRIP13, TRMT1L, TRRAP, TRUB1, TSG101, TSLIG3A, TSLIG3B, TSR1,
TSR2, TTBK2, TTC9C, TTLL12, TTN, TUBA1A, TUBA1C, TUBA4A, TUBB, TUBB1, TUBB2A, TUBB4B, TUBB6, TUBG1, TUBGCP2, TUBGCP3, TUBGCP4, TUFM, TUT4, TWF1, TXN, TYMS, U2AF1, U2AF2, U2SURP,
UACA, UBA5, UBA52, UBAP2L, UBC, UBE2L3, UBE2M, UBE2N, UBE2NL, UBE2S, UBL4A, UBL5, UBN1, UBR4, UCHL5, UCK2, UMPS, UNC45A, UNC80, UPF1, UPF2, USO1, USP10, USP15, USP24,
USP39, USP9X, UTP18, VAMP8, VAPA, VARS1, VASP, VCAM1, VCL, VCP, VDAC1, VDAC2, VIM, VPS26A, VPS28, VPS33A, VPS33B, VPS35, VPS36, VPS51, VPS54, VSIG8, VTA1, VTN, WBP2,
WDFY3, WDR11, WDR18, WDR33, WDR36, WDR45B, WDR48, WDR5, WDR62, WDR77, WRNIP1, WWOX, XPNPEP3, XPO1, XPO5, XPO7, XRCC5, XRCC6, XRN2, YAE1, YARS1, YBX1, YBX3, YEATS4, YES1,
YLPM1, YTHDC2, YTHDF2, YWHAB, YWHAE, YWHAG, YWHAH, YWHAQ, YWHAZ, ZBTB4, ZBTB7C, ZC3H4, ZC3HAV1L, ZC3HC1, ZFYVE19, ZNF207, ZNF326, ZNF510, ZNF638, ZNF676, ZW10, ZYX

Set: SEC24C
SEC24 family member C. The protein encoded by this gene is a member of the SEC24 subfamily of the SEC23/SEC24 family, which is involved in vesicle trafficking. The encoded protein has similarity to yeast Sec24p component of COPII. COPII is the coat protein complex responsible for vesicle budding from the ER. The product of this gene may play a role in shaping the vesicle, as well as in cargo selection and concentration. Alternatively spliced transcript variants encoding the same protein have been identified. [provided by RefSeq, Jul 2008] (NCBI Entrez Gene Database, 9632)
Link: http://www.ncbi.nlm.nih.gov/gene/9632
